Organism: Homo sapiens
Source: miEAA, miRTarBase mature

microRNAs (6):
hsa-miR-141-5p hsa-miR-335-5p hsa-miR-452-3p hsa-miR-6072 hsa-miR-670-3p hsa-miR-6891-3p

microRNA set: RSPH4A
